Set: mk2
Species: Homo sapiens
Database: Harmonizome dataset GeneRIF Biological Term Annotations
Set type: biological term
Association: gene-biological term associations from literature-supported statements describing functions of genes
Measurement: association by literature curation

Genes (24):
- CHEK1 (checkpoint kinase 1)
- CNOT8 (CCR4-NOT transcription complex subunit 8)
- CXCL8 (C-X-C motif chemokine ligand 8)
- ELAVL1 (ELAV like RNA binding protein 1)
- FAS (Fas cell surface death receptor)
- HSPA8 (heat shock protein family A (Hsp70) member 8)
- HSPB1 (heat shock protein family B (small) member 1)
- ICAM1 (intercellular adhesion molecule 1)
- IFNB1 (interferon beta 1)
- ISCU (iron-sulfur cluster assembly enzyme)
- MAP2K2 (mitogen-activated protein kinase kinase 2)
- MAPK1 (mitogen-activated protein kinase 1)
- MAPK14 (mitogen-activated protein kinase 14)
- MAPKAPK2 (MAPK activated protein kinase 2)
- MDM2 (MDM2 proto-oncogene)
- MIR125B1 (microRNA 125b-1)
- MIR125B2 (microRNA 125b-2)
- OGT (O-linked N-acetylglucosamine (GlcNAc) transferase)
- SHC1 (SHC adaptor protein 1)
- TLR3 (toll like receptor 3)
- TNF (tumor necrosis factor)
- TSC2 (TSC complex subunit 2)
- YWHAB (tyrosine 3-monooxygenase/tryptophan 5-monooxygenase activation protein beta)
- ZFP36 (ZFP36 zinc finger CCCH-type)
